calcium ion transmembrane transport
Sus scrofa, Gene Ontology annotations

A process in which a calcium ion is transported from one side of a membrane to the other by means of some agent such as a transporter or pore.

Identifier: GO:0070588
Synonyms: calcium ion membrane transport; transmembrane calcium transport
Parent terms: is a calcium ion transport; is a monoatomic cation transmembrane transport
Child terms with annotated genes: mitochondrial calcium ion transmembrane transport (16); calcium ion transmembrane transport via high voltage-gated calcium channel (1); calcium ion transmembrane transport via low voltage-gated calcium channel (1); calcium ion transmembrane import into cytosol (57); calcium ion transport from cytosol to endoplasmic reticulum (1); calcium ion export across plasma membrane (6)
Aspect: biological process
Evidence codes: IBA biological aspect of ancestor; IEA electronic annotation; IMP mutant phenotype; ISS sequence or structural similarity

Genes annotated directly (3):
- RYR1 (ryanodine receptor 1): involved in, IEA; ISS
- TMCO1 (transmembrane and coiled-coil domains 1): involved in, ISS
- TRPV4 (transient receptor potential cation channel subfamily V member 4): involved in, IMP (occurs in chondrocyte) PMID:19790068

Genes annotated directly: involved in, IEA (84):
A0A8W4FKB8 ATP2A1 ATP2B1 ATP2B2 ATP2B3 ATP2B4 CACHD1 CACNA1A CACNA1B CACNA1C CACNA1D CACNA1E CACNA1F CACNA1G CACNA1H CACNA1I CACNA1S CACNA2D1 CACNA2D2 CACNA2D3 CACNA2D4 CACNB1 CACNB2 CACNB3 CACNB4
CACNG1 CACNG2 CACNG3 CACNG4 CACNG5 CACNG7 CACNG8 CALHM1 CATSPER1 CATSPER2 CATSPER3 DDX23 EDN1 EDNRA EDNRB F1STT1 FAIM2 GAS6 GRIN1 GRIN2A GRIN3A GRIN3B GRINA I3LSU6 ITGAV
ITPR1 ITPR2 ITPR3 OPRM1 ORAI1 ORAI2 ORAI3 PANX1 PANX3 PKD1 PKD2L1 PKD2L2 PSEN1 RYR2 RYR3 SCN11A SEC61A1 SLC8A1 SLC8A3 STIM2 TMBIM1 TMBIM4 TMBIM6 TMC1 TMC2
TMEM37 TRPA1 TRPM2 TRPM3 TRPM4 TRPM6 TRPM7 TRPV2 TRPV5

Genes annotated directly: involved in, IBA; IEA (8):
- SLC24A5 (solute carrier family 24 member 5)
- ATP2A2 (ATPase sarcoplasmic/endoplasmic reticulum Ca2+ transporting 2)
- P2RX3 (purinergic receptor P2X 3)
- SLC24A4 (solute carrier family 24 member 4)
- P2RX4 (purinergic receptor P2X 4)
- SLC24A2 (solute carrier family 24 member 2)
- SLC24A1 (solute carrier family 24 member 1)
- SLC24A3 (solute carrier family 24 member 3)

Genes annotated directly: involved in, IBA (10):
ATP2A3, ATP2C1, ATP2C2, P2RX1, P2RX2, P2RX5, P2RX6, P2RX7, TMEM165, TRPM8

Genes annotated directly: involved in, IEA; IBA (7):
- F1SUY7
- TRPC1 (transient receptor potential cation channel subfamily C member 1)
- TRPC3 (transient receptor potential cation channel subfamily C member 3)
- TRPC4 (transient receptor potential cation channel subfamily C member 4)
- TRPC5 (transient receptor potential cation channel subfamily C member 5)
- TRPC6 (transient receptor potential cation channel subfamily C member 6)
- TRPC7 (transient receptor potential cation channel subfamily C member 7)

Further genes annotated to more specific terms (53):
- AFG3L2 (AFG3 like matrix AAA peptidase subunit 2)
- CCL19 (C-C motif chemokine ligand 19)
- CCL3L1 (chemokine (C-C motif) ligand 3-like 1)
- CHERP (calcium homeostasis endoplasmic reticulum protein)
- ERO1A (endoplasmic reticulum oxidoreductase 1 alpha)
- F2R (coagulation factor II thrombin receptor)
- GHITM (growth hormone inducible transmembrane protein)
- GP1BB (glycoprotein Ib platelet subunit beta)
- GP5 (glycoprotein V platelet)
- GP9 (glycoprotein IX platelet)
- GRIN2B (glutamate ionotropic receptor NMDA type subunit 2B)
- GRIN2C (glutamate ionotropic receptor NMDA type subunit 2C)
- GRIN2D (glutamate ionotropic receptor NMDA type subunit 2D)
- HTR2A (5-hydroxytryptamine receptor 2A)
- HTR2B (5-hydroxytryptamine receptor 2B)
- HTR2C (5-hydroxytryptamine receptor 2C)
- IBTK (inhibitor of Bruton tyrosine kinase)
- LCK (LCK proto-oncogene, Src family tyrosine kinase)
- LETM1 (leucine zipper and EF-hand containing transmembrane protein 1)
- LETM2 (leucine zipper and EF-hand containing transmembrane protein 2)
- MAIP1 (matrix AAA peptidase interacting protein 1)
- MCU (mitochondrial calcium uniporter)
- MCUB (mitochondrial calcium uniporter dominant negative subunit beta)
- MCUR1 (mitochondrial calcium uniporter regulator 1)
- MICU1 (mitochondrial calcium uptake 1)
- MICU2 (mitochondrial calcium uptake 2)
- MICU3 (mitochondrial calcium uptake family member 3)
- PKD2 (polycystin 2, transient receptor potential cation channel)
- PLCB2 (phospholipase C beta 2)
- PLCB3 (phospholipase C beta 3)
- PLCE1 (phospholipase C epsilon 1)
- PLCG1 (phospholipase C gamma 1)
- PLCG2 (phospholipase C gamma 2)
- PLCH1 (phospholipase C eta 1)
- PLCH2 (phospholipase C eta 2)
- PLCL1 (phospholipase C like 1 (inactive))
- PLCL2 (phospholipase C like 2)
- PTPRC (protein tyrosine phosphatase receptor type C)
- SELENON (selenoprotein N)
- SLC25A23 (solute carrier family 25 member 23)
- SLC35G1 (solute carrier family 35 member G1)
- SLC8A2 (solute carrier family 8 member A2)
- SLC8B1 (solute carrier family 8 member B1)
- SMDT1 (single-pass membrane protein with aspartate rich tail 1)
- TMEM38A (transmembrane protein 38A)
- TMEM38B (transmembrane protein 38B)
- TPCN2 (two pore segment channel 2)
- TRDN (triadin)
- TRPM1 (transient receptor potential cation channel subfamily M member 1)
- TRPV1 (transient receptor potential cation channel subfamily V member 1)
- TRPV3 (transient receptor potential cation channel subfamily V member 3)
- VDAC1 (voltage dependent anion channel 1)
- WNT3A (Wnt family member 3A)
